Transcription factor: ZNF304 (zinc finger protein 304)
Species: Homo sapiens
Database: ChEA3 tissue library, fibroblast
Content: genes co-expressed with the factor in samples of this tissue

Co-expressed genes (300):
FBXW11P1, CFAP141, RP11-49C9.2, DNAJC19P5, GUSBP10, RLIM, RPL23AP10, BIRC6, PZP, RP11-397E7.2, AC009500.2, ZNF776, KRT8P36, RPL34P17, UBR5, MATR3, MED13, CLTC, CHD8, ATP5PBP4, RLF, AEN, NRSN1, CTNNB1, HERC1,
DDX6, RANBP2, FEM1B, HECTD1, NCKAP1, FBXW11, RALGAPB, LMTK2, BLTP1, RPS2P44, SMCR8, CLCN4, NUFIP2, DYRK1A, VIPAS39, TCF20, KIF1B, SP3, SPIRE1, XPR1, CRY2, CLASP2, KLHL11, FBXO21, KRTAP5-2,
WDFY3, ATXN1L, CAB39, PLCG2, PANK3, ANKRD17, KIDINS220, OR7E33P, SF3B1, DUSP26, KIF5C, SPTBN1, LRBA, MTOR, SPTAN1, ZNF609, DUSP8, RBM15, MTND4P15, NUP98, SLC23A2, SCAMP5, KDM5B, TUB, SBF2,
AFF4, FAT1, DLX1, BRAF, ZFR, PUM1, BRSK1, DHX9, TTBK1, RALGAPA1, SCRN1, DIP2B, RC3H2, DTX3, MYO1B, TAOK1, BTBD1, PHF3, BTAF1, FOXK1, SCAF8, ROBO1, DDX17, AMBRA1, HAPSTR1,
SMCHD1, GTF3C1, GTPBP1, CAMK4, TSPYL4, STMN4, NBAS, SACS, RP1-292L20.2, CEP85L, DICER1, DYNC1H1, DCLK1, PCDHGB3, APC, EIF4B, CEP120, RRM2B, KBTBD11, CHD4, AKAP8L, EXOC4, MAP3K10, ARHGAP5, FAT3,
CAND1, DLX2, TRIP12, AC012078.2, NSD1, VPS13D, UBQLN1, RARB, R3HDM2P1, EFNA3, CYFIP2, SART3, PSPC1P2, CRKL, SBF1, UTRN, PPEF2, BRWD1, POM121L6P, ITPR1, RMND5A, HECTD4, PCNX1, LNPEP, APBB1,
ATP6V1G1P3, CERS6, BCL2L1, NCAM2, UBC, MIB1, BRD2, NCOA1, ZDBF2, CHST11, ZNF460, CSRNP3, DDX24, SPG11, TMOD2, AC072052.7, ZNF33CP, RNF169, BRINP1, CHD6, CAPRIN1, FBXW7, ADGRB3, ZDHHC11B, RABEP1,
EIF4H, AP1G1, RBM12, ZNF263, MIER3, ARFGEF1, PIK3R1, GOLGA2P7, PCDHAC1, SNAP25, ZBTB37, BP-21264C1.1, KDM5C, ATRNL1, SMAD4, YWHAG, CELF1, PIP4K2B, ZNF274, NBL1, ZNF317, ZZEF1, ATF4, PPM1L, SESN3,
SFPQ, TRIL, TOP2B, ATF7IP, PEG10, ANAPC1, KIF1A, IRF2BP1, FAM171A2, FOCAD, HELZ, NRIP1, TOMM70, DIDO1, NCOA3, PLCXD2, ITM2A, SECISBP2L, CEP192, USP24, TASOR2, RALGAPA2, COL25A1, DDX3X, SPAG9,
DOCK3, STRN, MYT1L, WDR82, TMED11P, EGF, STX6, DDB1, ZFYVE9, MPDZ, YTHDF3, DST, PFKM, HIPK1, TNKS, SMG1P3, BCR, ZNF680, ALS2, GPRIN3, MTCL3, CPE, WAC, RIMBP2, UBR4,
BRINP3, FAT4, CNTN1, ARHGEF12, AFG2B, CLASP1, TNPO1, RPS6KC1, RBM12B, USP32, PIP5K1A, WRNIP1, LRP1B, ADGRB2, CREBZF, NAP1L2, NBEA, MAPK1, ZNF646, PARD3, MGA, MFN2, RBM39, ASPNAT, MED13L,
VCPIP1, SEPTIN3, ANK2, MRPS30, DYRK2, PCLO, ARFGEF2, ICE1, HNRNPK, UBR1, PRKDC, INTS9, GPR19, BACH1, HIPK3, TRAPPC10, AKAP11, VPS41, BTN2A2, HNRNPU, SMG1, ADGRL1, RB1CC1, HNRNPC, IGFBP2
